# resistance to chemicals: decreased (diethyl maleate)

Organism: Saccharomyces cerevisiae S288C
Source: Saccharomyces Genome Database phenotype annotations

Genes whose perturbation gives this phenotype (4):
- GTO1 (omega-class glutathione transferase): null, classical genetics PMID:16936141
- GTT1 (bifunctional glutathione transferase/peroxidase): null, classical genetics PMID:16936141
- GTT2 (glutathione transferase GTT2): null, classical genetics PMID:16936141
- SNF1 (AMP-activated serine/threonine-protein kinase catalytic subunit SNF1): null, classical genetics PMID:23472170

Parent terms: is a resistance to chemicals: decreased
